Cathepsin S (CTSS)
Therapeutic Target Database, clinical trial target

Gene: CTSS
Synonyms: Cysteine protease cathepsin S
Class: Peptidase
EC number: EC 3.4.22.27
Function: Key protease responsible for the removal of the invariant chain from MHC class II molecules. The bond-specificity of this proteinase is in part similar to the specificities of cathepsin L. Thiol protease.

Drugs by highest clinical status
Phase 2: RG7625 (antagonist)
Phase 1: VBY- 891 (modulator); VBY- 036 (inhibitor); VBY-129 (inhibitor); SAR-114137 (inhibitor)
Patented: Phenylalanine derivative 1 (inhibitor); PMID27998201-Compound-7 (inhibitor); PMID27998201-Compound-15 (inhibitor); Oxotetrahydro-2-H-furo[3.2-b]pyrrol-4(5-H)-yl derivative 1 (inhibitor); PMID27998201-Compound-6 (inhibitor); PMID27998201-Compound-17 (inhibitor); PMID27998201-Compound-9 (inhibitor); PMID25399719-Compound-17 (inhibitor); PMID27998201-Compound-5 (inhibitor); PMID27998201-Compound-12 (inhibitor)
Discontinued in Phase 1: RG-7236 (inhibitor)
Preclinical: RO5461111; L-006235-1 (inhibitor)
Terminated: CRA-028129 (inhibitor)
Investigative: 6-(3-(trifluoromethyl)phenyl)picolinonitrile (inhibitor); Cbz-Ile-Phe-Ala-LeuVSMe (inhibitor); N-(1-oxobutan-2-yl)-3-(trifluoromethyl)benzamide (inhibitor); Cbz-Ile-Pro-Ala-LeuVSMe (inhibitor); N-(2-naphthylsulfonyl)-glycyl-glycine-nitrile (inhibitor); AM-3840 (inhibitor); Ac-hPhe-Leu-Gly-LeuVSMe (inhibitor); Cbz-Ile-t-ButylGln-Ala-LeuVSMe (inhibitor); Cbz-Ile-MetO2-Ala-LeuVSMe (inhibitor); Fsn-0503; VBY- 285 (inhibitor); Cbz-Glu(OtBu)-Ala-LeuVSMe (inhibitor); 2-[(2',3',4'-TRIFLUOROBIPHENYL-2-YL)OXY]ETHANOL (inhibitor); BF/PC-18 (inhibitor); Cbz-Ile-hPhe-Ala-LeuVSMe (inhibitor); JNJ-10329670 (inhibitor); Clik60 (inhibitor); 4-cyclooctyl-6-propylpyrimidine-2-carbonitrile (inhibitor); 4-propyl-6-m-tolylpyrimidine-2-carbonitrile (inhibitor); Ac-hPhe-Leu-Ala-LeuVSMe (inhibitor); P2,P3 Ketoamide derivative (inhibitor); Ac-hPhe-Leu-Phe-LeuVSMe (inhibitor); PMID22686657C(R)-26 (inhibitor); N-(tert-butoxycarbonyl)-norvalyl-glycine-nitrile (inhibitor); Cbz-Ile-Leu-Ala-LeuVSMe (inhibitor); N-(tert-butoxycarbonyl)-tyrosyl-glycine-nitrile (inhibitor); Cbz-Ile-t-ButylhomoGlu-Ala-LeuVSMe (inhibitor); 4-cycloheptyl-6-propylpyrimidine-2-carbonitrile (inhibitor); N-(tert-butoxycarbonyl)-isoleucyl-glycine-nitrile (inhibitor); N-(tert-butoxycarbonyl)-valyl-glycine-nitrile (inhibitor); N-(tert-butoxycarbonyl)-norleucyl-glycine-nitrile (inhibitor); N-(4-phenylbenzoyl)-phenylalanyl-glycine-nitrile (inhibitor); N-(tert-butoxycarbonyl)-leucyl-glycine-nitrile (inhibitor); N-acetyl-phenylalanyl-glycine-nitrile (inhibitor); N-(benzyloxycarbonyl)-leucyl-glycine-nitrile (inhibitor); N-benzoyl-phenylalanyl-glycine-nitrile (inhibitor); N-(tert-butoxycarbonyl)-methionyl-glycine-nitrile (inhibitor); E-64 (inhibitor); L-873724 (inhibitor); GNF-PF-5434 (inhibitor); Fucose (inhibitor)
